Regulator: NR0B1 (nuclear receptor subfamily 0 group B member 1)
Species: Homo sapiens
Database: RegNetwork

Targets (20):
- SREBF1 (sterol regulatory element binding transcription factor 1)
- ESRRG (estrogen related receptor gamma)
- NR5A1 (nuclear receptor subfamily 5 group A member 1)
- NRIP1 (nuclear receptor interacting protein 1)
- ESR1 (estrogen receptor 1)
- STAR (steroidogenic acute regulatory protein)
- NOS1 (nitric oxide synthase 1)
- ESRRA (estrogen related receptor alpha)
- CYP19A1 (cytochrome P450 family 19 subfamily A member 1)
- RORA (RAR related orphan receptor A)
- AMH (anti-Mullerian hormone)
- CYP17A1 (cytochrome P450 family 17 subfamily A member 1)
- COPS2 (COP9 signalosome subunit 2)
- CAMP (cathelicidin antimicrobial peptide)
- PBX1 (PBX homeobox 1)
- PPARG (peroxisome proliferator activated receptor gamma)
- NR1H4 (nuclear receptor subfamily 1 group H member 4)
- ESR2 (estrogen receptor 2)
- SNW1 (SNW domain containing 1)
- AR (androgen receptor)
